Disease: 3MC syndrome 2
Species: Rattus norvegicus
Database: Rat Genome Database disease ontology annotations
Description: A 3MC syndrome that has material basis in autosomal recessive inheritance of homozygous mutation in the collectin subfamily member 11 gene (COLEC11) on chromosome 2p25.
Identifier: DOID:0060576
Synonyms: 3MC2; Carnevale Krajewska Fischetto syndrome; Carnevale Syndrome; COLEC11-RELATED CONDITION; oculo-skeletal-abdominal syndrome; OSA Syndrome
Parent terms: is a 3MC syndrome; is a ptosis; is a cryptorchidism; is a strabismus; is a Congenital Hip Dislocation
Evidence codes: ISO sequence orthology

Genes annotated directly (3):
- Slc26a2 (solute carrier family 26 member 2): ISO from ClinVar PMID:10465113
- Masp1 (MBL associated serine protease 1): ISO from CTD PMID:21258343
- Colec11 (collectin sub-family member 11): ISO from OMIM; ISO from CTD PMID:21258343; ISO from ClinVar PMID:21258343
